# pulmonary hypertension

Organism: Rattus norvegicus
Source: Alliance of Genome Resources disease annotations
Evidence codes: IDA direct assay; IEA electronic annotation; IEP expression pattern; IMP mutant phenotype

A hypertension characterized by an increase of blood pressure in the pulmonary artery, pulmonary vein or pulmonary capillaries.

Associated genes (261):
- Edn2: marker via orthology, IEA based on EDN2 (Hsa)
- Nos2: marker, IEP PMID:16113050 | marker via orthology, IEA based on NOS2 (Hsa)
- Il13ra1-ps1: marker via orthology, IEA based on IL13RA1 (Hsa)
- Mapk1: implicated via orthology, IEA based on MAPK1 (Hsa)
- Nnmt: marker, IEP PMID:27581040
- Pdia3: marker, IEP PMID:23315792
- Nppa: implicated, IDA PMID:2136863
- Nos3: marker, IEP PMID:20724942; IEP PMID:9950873 | implicated, IDA PMID:29151278; IMP PMID:17065228; IDA PMID:20215577 | implicated via orthology, IEA based on NOS3 (Hsa) | marker via orthology, IEA based on NOS3 (Hsa)
- Hif3a: marker, IEP PMID:16215633
- Sox17: implicated via orthology, IEA based on SOX17 (Hsa) | marker, IEP PMID:36913491
- Ece1: implicated, IMP PMID:18767389
- Gc: marker via orthology, IEA based on GC (Hsa)
- Mir223: marker via orthology, IEA based on MIR223 (Hsa) | marker, IEP PMID:30246291 | implicated, IDA PMID:30507047; IDA PMID:26084306
- Ifngr1 (interferon gamma receptor 1): marker via orthology, IEA based on IFNGR1 (Hsa)
- Angpt2: marker, IEP PMID:19712575
- Dnm1l: marker, IEP PMID:23517027
- Hbb-b1: implicated via orthology, IEA based on HBB (Hsa)
- Tgfbr2: marker, IEP PMID:17392319
- Il6: implicated, IMP PMID:38602915; IDA PMID:20693255; IMP (Il6<em1Yona>) PMID:38602915 | marker via orthology, IEA based on IL6 (Hsa)
- Cd86: marker via orthology, IEA based on CD86 (Hsa)
- Tnfrsf12a: marker, IEP PMID:23325387
- Smpd3 (sphingomyelin phosphodiesterase 3): implicated, IMP PMID:19088082
- Bmpr2: marker, IEP PMID:25593290 | implicated via orthology, IEA based on BMPR2 (Hsa) | implicated, IMP PMID:31462075; IMP (Bmpr2<em2Sage>) PMID:31462075; IMP (Bmpr2<em1Sage>) PMID:31462075
- Creb1: implicated, IDA PMID:33760143
- Slc6a4: implicated via orthology, IEA based on SLC6A4 (Hsa) | implicated, IDA PMID:11259539; IMP PMID:18074800; IDA PMID:19473340
- Il23r: implicated via orthology, IEA based on IL23R (Hsa)
- Mif: marker via orthology, IEA based on MIF (Hsa)
- Mfn1: marker, IEP PMID:27422986
- Cd209al1 (CD209a molecule like 1): marker via orthology, IEA based on CD209 (Hsa)
- H19: marker, IEP PMID:30240970
- Ryr3: marker, IEP PMID:24692174
- Il13: marker via orthology, IEA based on IL13 (Hsa)
- Id1: implicated, IDA PMID:20522807
- Tacr2: implicated, IMP PMID:12662901
- Nppb: marker via orthology, IEA based on NPPB (Hsa) | marker, IEP PMID:16936438
- Tac1: implicated, IMP PMID:12662901
- Hmox1: marker, IEP PMID:14970910; IEP PMID:21296072 | implicated via orthology, IEA based on HMOX1 (Hsa) | implicated, IDA PMID:19409105
- Pdgfa: marker, IEP PMID:8447423
- Serpine1 (serpin family E member 1): implicated via orthology, IEA based on SERPINE1 (Hsa) | implicated, IDA PMID:27115515
- Mapk3: implicated via orthology, IEA based on MAPK3 (Hsa)
- Ifng: marker, IEP PMID:23867624
- Pde3a: marker, IEP PMID:12466227
- Cyp2j16: implicated via orthology, IEA based on CYP2J2 (Hsa)
- Casr: marker, IEP PMID:22730443
- Sod3: implicated, IMP PMID:21730301; IMP (Sod3<m1Mcwi>) PMID:21730301
- Tert: marker, IEP PMID:24376652 | marker via orthology, IEA based on TERT (Hsa)
- LOC120102174: marker via orthology, IEA based on MIF (Hsa)
- Bcl2: marker, IEP PMID:18441466
- Mifl3: marker via orthology, IEA based on MIF (Hsa)
- Cd40lg: marker, IEP PMID:25998782
- Slc8a1: marker via orthology, IEA based on SLC8A1 (Hsa)
- Egr1: marker, IEP PMID:20023177; IEP PMID:21924231 | marker via orthology, IEA based on EGR1 (Hsa)
- Cd209c: marker via orthology, IEA based on CD209 (Hsa)
- Kcnn4: implicated, IMP PMID:28679649
- Mfn2: marker, IEP PMID:23517027; IEP PMID:26485208
- Fis1: marker, IEP PMID:23517027
- Il2: marker, IEP PMID:23867624
- Trpc6: marker via orthology, IEA based on TRPC6 (Hsa)
- Stat3: implicated, IDA PMID:38602915
- Bmpr1a: marker via orthology, IEA based on BMPR1A (Hsa)
- Smad4: marker, IEP PMID:18367643; IEP PMID:17347486
- Fgfr1: implicated, IMP PMID:19197140
- Cx3cl1: marker via orthology, IEA based on CX3CL1 (Hsa) | marker, IEP PMID:18630689
- Slc2a4: marker, IEP PMID:19043358
- Mir143: marker via orthology, IEA based on MIR143 (Hsa)
- Has3: marker, IEP PMID:19915162
- Cxcr4: implicated, IMP PMID:21294880
- Il13ra2 (interleukin 13 receptor subunit alpha 2): marker via orthology, IEA based on IL13RA2 (Hsa)
- Epas1: implicated via orthology, IEA based on EPAS1 (Hsa) | marker, IEP PMID:16215633
- Ptger2: marker via orthology, IEA based on PTGER2 (Hsa)
- Cd209d: marker via orthology, IEA based on CD209 (Hsa)
- Angpt1: marker, IEP PMID:18073453
- Mir125a: implicated, IDA PMID:29700287
- Cd40: implicated, IMP PMID:25998782
- Ctss: implicated, IMP PMID:31017016
- Hpgd: marker, IEP PMID:24657469 | marker via orthology, IEA based on HPGD (Hsa)
- Cd28: marker via orthology, IEA based on CD28 (Hsa)
- Nog: marker, IEP PMID:25740156
- Cx3cr1: marker, IEP PMID:17182651 | implicated via orthology, IEA based on CX3CR1 (Hsa)
- Vim (vimentin): marker, IEP PMID:25593290 | marker via orthology, IEA based on VIM (Hsa)
- Ddah1: implicated, IMP PMID:31402164; IMP (Ddah1<em1Ywxu>) PMID:31402164
- Kcnk3 (potassium two pore domain channel subfamily K member 3): implicated, IMP PMID:31347976; IMP (Kcnk3<em1Ang>) PMID:31347976
- Egln3: marker, IEP PMID:16761101
- RT1-Hb-ps1: implicated via orthology, IEA based on HLA-DPB1 (Hsa)
- Cd209el1: marker via orthology, IEA based on CD209 (Hsa)
- Tnf: marker via orthology, IEA based on TNF (Hsa)
- Il33: marker via orthology, IEA based on IL33 (Hsa)
- Agtr1b: implicated via orthology, IEA based on AGTR1 (Hsa)
- Bmpr1b: marker via orthology, IEA based on BMPR1B (Hsa)
- Has1: marker, IEP PMID:19915162
- Ryr1: marker, IEP PMID:24692174
- Hdac1l: marker via orthology, IEA based on HDAC1 (Hsa)
- Ptgir: implicated via orthology, IEA based on PTGIR (Hsa) | implicated, IDA PMID:18552131
- Cdh5: marker, IEP PMID:25593290
- Mir140: marker via orthology, IEA based on MIR140 (Hsa)
- Fgf2: marker via orthology, IEA based on FGF2 (Hsa) | implicated, IMP PMID:19197140
- Ccdc80 (coiled-coil domain containing 80): implicated via orthology, IEA based on ccdc80 (Dre)
- Mb: marker, IEP PMID:23142560
- Itga5: marker via orthology, IEA based on ITGA5 (Hsa)
- Igf1r: marker, IEP PMID:30240970
- Cyp2j4: implicated via orthology, IEA based on CYP2J2 (Hsa)
- Ryr2: marker, IEP PMID:22962011
- Dhps: marker via orthology, IEA based on DHPS (Hsa)
- Nfatc2: implicated, IMP PMID:17596340
- Atp5pf: implicated, IMP PMID:27491388 | marker, IEP PMID:27916219
- Ccl5: marker via orthology, IEA based on CCL5 (Hsa)
- Ptgis: marker, IEP PMID:12062720; IEP PMID:18612919 | implicated via orthology, IEA based on PTGIS (Hsa) | implicated, IMP PMID:15684702; IMP PMID:10359560
- Twist1: marker via orthology, IEA based on TWIST1 (Hsa) | marker, IEP PMID:25593290
- Vwf: implicated via orthology, IEA based on VWF (Hsa)
- Kcna5: implicated, IDA PMID:20303989 | implicated via orthology, IEA based on KCNA5 (Hsa)
- Ednra (endothelin receptor type A): marker via orthology, IEA based on EDNRA (Hsa) | implicated, IMP PMID:20531217; IDA PMID:15243299
- Icam1: marker via orthology, IEA based on ICAM1 (Hsa)
- Ackr5: marker, IEP PMID:12622928
- Atp2a2: marker, IEP PMID:27144451 | implicated via orthology, IEA based on ATP2A2 (Hsa)
- Gata4: marker, IEP PMID:21059997
- Tgfb1: implicated via orthology, IEA based on TGFB1 (Hsa) | marker via orthology, IEA based on TGFB1 (Hsa)
- Agtr1a: implicated via orthology, IEA based on AGTR1 (Hsa)
- Ptgs2: implicated, IMP PMID:18542928
- Hbb-bt: implicated via orthology, IEA based on HBB (Hsa)
- Col1a1: marker, IEP PMID:25867313
- Cdh2 (cadherin 2): marker via orthology, IEA based on CDH2 (Hsa)
- Pecam1: implicated, IDA PMID:22559233
- Ramp2: marker, IEP PMID:17437045
- Cyba: implicated, IDA PMID:18424632
- Tnc: implicated, IDA PMID:15879421 | marker, IEP PMID:19288153 | marker via orthology, IEA based on TNC (Hsa)
- Smsl1 (spermine synthase like 1): marker via orthology, IEA based on SMS (Hsa)
- Mir21 (microRNA 21): marker, IEP PMID:32402408
- Got1: marker, IEP PMID:19823174
- Alas1: marker, IEP PMID:16181105
- Mir675 (microRNA 675): marker, IEP PMID:30240970
- Tacr1 (tachykinin receptor 1): implicated, IMP PMID:12662901
- Crp: marker via orthology, IEA based on CRP (Hsa)
- Mir200a (microRNA 200a): marker, IEP PMID:30240970
- Acvrl1: implicated via orthology, IEA based on ACVRL1 (Hsa) | marker, IEP PMID:17392319
- Hdac2: marker via orthology, IEA based on HDAC2 (Hsa)
- Ptgdr2: marker via orthology, IEA based on PTGDR2 (Hsa)
- Cp: marker via orthology, IEA based on CP (Hsa)
- Esr1: marker via orthology, IEA based on ESR1 (Hsa)
- Agt: implicated, IDA PMID:21381494
- Ptprd: marker, IEP PMID:35848503 | marker via orthology, IEA based on PTPRD (Hsa)
- Axin2: implicated, IMP PMID:28694128
- Birc5: marker via orthology, IEA based on BIRC5 (Hsa) | marker, IEP PMID:15931388 | implicated, IMP PMID:15931388
- Il10: marker via orthology, IEA based on IL10 (Hsa)
- Thpol1: marker via orthology, IEA based on THPO (Hsa)
- Tek: marker via orthology, IEA based on TEK (Hsa)
- Ccl2: marker, IEP PMID:9605182; IEP PMID:19087668
- Lcn2: marker, IEP PMID:25076856 | marker via orthology, IEA based on LCN2 (Hsa)
- Hk1: marker, IEP PMID:25767292
- Col4a1: marker, IEP PMID:25867313
- Bdkrb2: implicated, IDA PMID:15878794
- Egfr: implicated, IMP PMID:31264901 | marker via orthology, IEA based on EGFR (Hsa)
- Pcna: marker, IEP PMID:26485208
- Dohh: marker, IEP PMID:38261723 | marker via orthology, IEA based on DOHH (Hsa)
- Smad9: marker, IEP PMID:17347486
- Uts2: marker, IEP PMID:15042392
- Mtor: implicated, IMP PMID:23470622
- Apln: marker via orthology, IEA based on APLN (Hsa)
- Mif-ps1: marker via orthology, IEA based on MIF (Hsa)
- Hyal2: marker, IEP PMID:19915162
- Cd209e: marker via orthology, IEA based on CD209 (Hsa)
- Ace2: implicated via orthology, IEA based on ACE2 (Hsa)
- Ctnnd1: marker via orthology, IEA based on CTNND1 (Hsa) | marker, IEP PMID:25593290
- Smad7: marker, IEP PMID:17347486
- Sms: marker via orthology, IEA based on SMS (Hsa)
- Hdac5: marker, IEP PMID:22711276 | marker via orthology, IEA based on HDAC5 (Hsa)
- Pde5a (phosphodiesterase 5A): implicated, IMP PMID:19881228
- Sms-ps2: marker via orthology, IEA based on SMS (Hsa)
- Cd209a: marker via orthology, IEA based on CD209 (Hsa)
- F5: implicated via orthology, IEA based on F5 (Hsa)
- Vcam1: marker, IEP PMID:17934115
- Alox5: implicated, IMP PMID:14726295; IDA PMID:8647941 | marker, IEP PMID:31462075 | marker via orthology, IEA based on ALOX5 (Hsa)
- Rela: marker, IEP PMID:17934115
- Vip: implicated, IDA PMID:22140628
- Hsp90aa1: marker, IEP PMID:38909785
- Hyal1: marker, IEP PMID:19915162
- Ager: marker via orthology, IEA based on AGER (Hsa)
- Edn1: marker, IEP PMID:20889845 | marker via orthology, IEA based on EDN1 (Hsa)
- Atp5f1a: implicated, IDA PMID:21396162
- Mir221: marker via orthology, IEA based on MIR221 (Hsa) | marker, IEP PMID:28694128 | implicated, IMP PMID:28694128
- C1qtnf7: marker via orthology, IEA based on C1QTNF7 (Hsa)
- Cyp1a1: marker, IEP PMID:28956952; IEP PMID:33836606
- Smad6: marker, IEP PMID:17347486
- Cdkn1b: marker, IEP PMID:22383500
- Serpina1: implicated, IDA PMID:1836309 | marker via orthology, IEA based on SERPINA1 (Hsa)
- Ahr: implicated, IMP PMID:33836606; IMP (Ahr<em1Iexas>) PMID:33836606 | marker via orthology, IEA based on AHR (Hsa)
- Sod2: marker, IEP PMID:20529999 | marker via orthology, IEA based on SOD2 (Hsa)
- Nampt: marker via orthology, IEA based on NAMPT (Hsa) | marker, IEP PMID:28202489
- Hspa1b: implicated via orthology, IEA based on HSPA1B (Hsa)
- Smad1: implicated, IDA PMID:18367643 | marker, IEP PMID:17347486
- Tgfbr1: implicated, IMP PMID:18202349 | marker via orthology, IEA based on TGFBR1 (Hsa)
- Cav1: marker via orthology, IEA based on CAV1 (Hsa) | marker, IEP PMID:15353500; IEP PMID:23538027
- Egln1: marker, IEP PMID:16761101
- Epo: implicated via orthology, IEA based on EPO (Hsa)
- Rhoa (ras homolog family member A): marker, IEP PMID:18091588; IEP PMID:16322374
- Il13ra1: marker via orthology, IEA based on IL13RA1 (Hsa)
- Ednrb: marker via orthology, IEA based on EDNRB (Hsa) | implicated, IDA PMID:15243299; IMP PMID:18091567
- Cysltr1: implicated, IMP PMID:12910720
- Got2 (glutamic-oxaloacetic transaminase 2): marker, IEP PMID:19823174
- Notch1: marker via orthology, IEA based on NOTCH1 (Hsa)
- Hp (haptoglobin): marker via orthology, IEA based on HP (Hsa)
- Hmgb1: implicated, IMP PMID:25032709
- Trpc4: implicated, IMP PMID:24113457; IMP (Trpc4<Tn(sb)Tngen>) PMID:24113457
- G6pd: implicated, IMP PMID:25063801
- Selenop: marker via orthology, IEA based on SELENOP (Hsa)
- Vegfb (vascular endothelial growth factor B): implicated via orthology, IEA based on VEGFB (Hsa)
- Cyp2j3: implicated via orthology, IEA based on CYP2J2 (Hsa)
- Pgf: marker via orthology, IEA based on PGF (Hsa)
- Has2: marker, IEP PMID:19915162
- Sars2: implicated via orthology, IEA based on SARS2 (Hsa)
- Hdac3: marker via orthology, IEA based on HDAC3 (Hsa)
- Mmp1: implicated, IDA PMID:23087098
- Adm: implicated via orthology, IEA based on ADM (Hsa)
- Cavin1: implicated via orthology, IEA based on Cavin1 (Mmu)
- Eif5a: marker, IEP PMID:38261723 | marker via orthology, IEA based on EIF5A (Hsa)
- Ptk2: implicated via orthology, IEA based on PTK2 (Hsa)
- Cd209al3: marker via orthology, IEA based on CD209 (Hsa)
- Hif1a: marker, IEP PMID:17213961; IEP PMID:16215633
- Cdkn1a: marker, IEP PMID:24412385
- Nox1: marker, IEP PMID:23706097; IEP PMID:27401289 | implicated, IDA PMID:24233492
- Myc: implicated, IDA PMID:22306243
- Hspa1a: implicated via orthology, IEA based on HSPA1A (Hsa)
- Ahsp: marker via orthology, IEA based on AHSP (Hsa)
- Top2a: marker, IEP PMID:32886110; IEP PMID:38890390
- Mir145: marker, IEP PMID:35369850
- Bcl2l1: implicated, IDA PMID:22559233
- Il1b: marker via orthology, IEA based on IL1B (Hsa)
- Alox5ap: marker via orthology, IEA based on ALOX5AP (Hsa) | implicated, IMP PMID:8647941
- Gpx3: marker via orthology, IEA based on GPX3 (Hsa)
- Mir17: marker via orthology, IEA based on MIR17 (Hsa)
- Bmp7: marker, IEP PMID:31542483
- Thbd: marker via orthology, IEA based on THBD (Hsa)
- Slc39a12: implicated, IMP PMID:26258299; IMP (Slc39a12<em77Tja>) PMID:26258299
- Pdgfb: marker via orthology, IEA based on PDGFB (Hsa) | marker, IEP PMID:21819559; IEP PMID:8447423
- Cybb: marker, IEP PMID:18424632
- Trpv4 (transient receptor potential cation channel, subfamily V, member 4): marker, IEP PMID:22962011
- Trpc3: marker via orthology, IEA based on TRPC3 (Hsa)
- Hmgcr: implicated, IMP PMID:12750068
- Mifl2: marker via orthology, IEA based on MIF (Hsa)
- Ptgdr (prostaglandin D2 receptor): implicated, IDA PMID:31917615 | marker via orthology, IEA based on PTGDR (Hsa)
- Hdac1: marker via orthology, IEA based on HDAC1 (Hsa) | marker, IEP PMID:22711276
- Park7: implicated, IMP PMID:29069575
- Hbbl1 (hemoglobin subunit beta like 1): implicated via orthology, IEA based on HBB (Hsa)
- Gata6: marker via orthology, IEA based on GATA6 (Hsa) | marker, IEP PMID:19842842
- Esr2: implicated, IDA PMID:21700911
- Htr1b: marker via orthology, IEA based on HTR1B (Hsa)
- Ephx2: implicated, IMP PMID:19226702
- Gja1: marker, IEP PMID:21414209; IEP PMID:23321332
- Fto: marker, IEP PMID:34310344
- Ptgdrl1: marker via orthology, IEA based on PTGDR (Hsa)
- Mifl4 (macrophage migration inhibitory factor like 4): marker via orthology, IEA based on MIF (Hsa)
- Il1rn: implicated via orthology, IEA based on IL1RN (Hsa)
- Pdcd4: marker, IEP PMID:30240970
- Tp53bp1: marker via orthology, IEA based on TP53BP1 (Hsa)
- Mmp9: marker via orthology, IEA based on MMP9 (Hsa) | implicated via orthology, IEA based on MMP9 (Hsa) | implicated, IDA PMID:23087098 | marker, IEP PMID:17133179
- Hdac4: marker via orthology, IEA based on HDAC4 (Hsa)
- Map3k7 (mitogen activated protein kinase kinase kinase 7): marker, IEP PMID:35582418
- Il1rl1: marker via orthology, IEA based on IL1RL1 (Hsa)
- Slc1a5: marker via orthology, IEA based on SLC1A5 (Hsa)
- Csf3: implicated via orthology, IEA based on CSF3 (Hsa)
- Ccn2: marker, IEP PMID:19234054
- Clu: marker, IEP PMID:25069740

Further genes annotated to more specific terms (20):
Mir23a, Adora2a, Fbxo32, Eif2ak3, Ddit3, Atp13a3, Trim63, Fgfr2, Atf4, Itgam, Tnfsf4, Aplnr, Eif2ak2, Foxf1, Pten, Pparg, Cps1, Erg, Capns1, Eif2ak4

Identifier: DOID:6432
Synonyms: PHT
Parent terms: is a hypertension; is a lung disease
Child terms with annotated genes: persistent fetal circulation syndrome (5); primary pulmonary hypertension (22); pulmonary venoocclusive disease (10)
